GO term: pronephric nephron tubule morphogenesis
Species: Danio rerio
Database: Gene Ontology annotations
Description: The process in which the anatomical structures of a pronephric nephron tubule are generated and organized from an epithelium. A pronephric nephron tubule is an epithelial tube that is part of the pronephric nephron.
Identifier: GO:0039008
Parent terms: is a nephron tubule morphogenesis; part of pronephric nephron morphogenesis; part of pronephric nephron tubule development
Child terms with annotated genes: specification of pronephric tubule identity (1); pronephric distal tubule morphogenesis (1)
Aspect: biological process
Evidence codes: IMP mutant phenotype

Genes annotated directly (3):
- fn1a (fibronectin 1a): acts upstream of or within positive effect, IMP PMID:39240899
- hand2 (heart and neural crest derivatives expressed 2): acts upstream of or within, IMP PMID:39240899
- ezh2 (enhancer of zeste 2 polycomb repressive complex 2 subunit): acts upstream of or within, IMP PMID:39358471

Further genes annotated to more specific terms (1):
efhc2
